# early-onset anterior polar cataract

Organism: Homo sapiens
Source: GenCC gene-disease validity submissions

Genes (4):
- CRYAA (crystallin alpha A): supportive (autosomal dominant, Orphanet) PMID:22065922
- CRYBA2 (crystallin beta A2): supportive (autosomal dominant, Orphanet) PMID:23508780
- CRYBB3 (crystallin beta B3): supportive (autosomal dominant, Orphanet) PMID:23508780
- CRYGB (crystallin gamma B): supportive (autosomal dominant, Orphanet) PMID:23288985

Identifier: MONDO:0020373
